Regulator: CREM (cAMP responsive element modulator)
Organism: Homo sapiens
Source: RegNetwork

Targets (43):
ACE, PRKACA, CSNK2A1, CREM, FHL5, CCNA2, CREB3L1, GPX4, TBP, ACR, CCNA1, CREBBP, CDC34, GSK3B, STAR, ICAM1, G6PD, TH, DUSP4, MC2R, CAMK2G, ATF1, CAMK2D, FASLG, SPI1,
PLAT, CDK1, CSNK2A2, CD247, IL2, PRKCA, IL5RA, GSK3A, CCL4, FOS, CREB1, KCNIP3, LDHC, TAF4, SLC5A5, CSNK1A1, DUSP1, ZAP70
